Gene set: phosphatidylglycerol binding
Species: Homo sapiens
Database: Harmonizome dataset GO Molecular Function Annotations 2025
Description: Interacting selectively and non-covalently with phosphatidylglycerol. (Gene Ontology, GO_1901611)
Link: http://amigo.geneontology.org/amigo/term/GO:1901611
Set type: molecular function
Association: gene-molecular function associations from curated gene annotations
Measurement: association by literature curation

Genes (17):
ANXA13 GSDMB GSDMD GSDME IRGM MED12 MMP12 NME4 PITPNA PITPNC1 PLEKHN1 PLTP RPE65 SPATA18 STOML2 UCP1 UQCC3
